# PMC7981264-NIHMS1666748-supplement-1666748 Supp Data11.xlsx-Terms With Genes Down Grade OV-Symbol

Organism: Homo sapiens
Source: Enrichr library Rummagene signatures
Set type: gene sets mined from supplementary tables of open-access papers
Resource: https://rummagene.com/

Labelled down (47):
- PPP1CB (protein phosphatase 1 catalytic subunit beta)
- MECOM (MDS1 and EVI1 complex locus)
- SF3B1 (splicing factor 3b subunit 1)
- C3 (complement C3)
- COL2A1 (collagen type II alpha 1 chain)
- YAP1 (Yes1 associated transcriptional regulator)
- IRS1 (insulin receptor substrate 1)
- BCLAF1 (BCL2 associated transcription factor 1)
- CETN2 (centrin 2)
- PLTP (phospholipid transfer protein)
- SERPING1 (serpin family G member 1)
- MAML1 (mastermind like transcriptional coactivator 1)
- ARL6 (ARF like GTPase 6)
- RABL2B (RAB, member of RAS oncogene family like 2B)
- TMEM231 (transmembrane protein 231)
- SH3BP4 (SH3 domain binding protein 4)
- U2AF2 (U2 small nuclear RNA auxiliary factor 2)
- CLASRP (CLK4 associating serine/arginine rich protein)
- SCRIB (scribble planar cell polarity protein)
- ITGA2 (integrin subunit alpha 2)
- DDB1 (damage specific DNA binding protein 1)
- DPYSL2 (dihydropyrimidinase like 2)
- VIM (vimentin)
- RECQL5 (RecQ like helicase 5)
- NLRX1 (NLR family member X1)
- MACROH2A2 (macroH2A.2 histone)
- PAN2 (poly(A) specific ribonuclease subunit PAN2)
- USP6NL (USP6 N-terminal like)
- WDR19 (WD repeat domain 19)
- RABL2A (RAB, member of RAS oncogene family like 2A)
- ADH5 (alcohol dehydrogenase 5 (class III), chi polypeptide)
- TK2 (thymidine kinase 2)
- PRPF3 (pre-mRNA processing factor 3)
- UFC1 (ubiquitin-fold modifier conjugating enzyme 1)
- RBM12B (RNA binding motif protein 12B)
- SRPX2 (sushi repeat containing protein X-linked 2)
- RBMX (RNA binding motif protein X-linked)
- SCAF11 (SR-related CTD associated factor 11)
- BNIP3L (BCL2 interacting protein 3 like)
- RBL2 (RB transcriptional corepressor like 2)
- RBM39 (RNA binding motif protein 39)
- CAPN2 (calpain 2)
- DHX38 (DEAH-box helicase 38)
- SORBS2 (sorbin and SH3 domain containing 2)
- CYB5B (cytochrome b5 type B)
- PAX8 (paired box 8)
- CFI (complement factor I)

Study: PMC7981264
